histone H3K36 dimethyltransferase activity
Mus musculus, Gene Ontology annotations

Catalysis of the reaction: L-lysyl36-[histone H3] + 2 S-adenosyl-L-methionine = 2 H+ + N6,N6-dimethyl-L-lysyl36-[histone H3] + 2 S-adenosyl-L-homocysteine. This reaction is the successive addition of two methyl groups to the lysine residue at position 36 of histone H3, producing histone H3K36me2.

Identifier: GO:0140954
Synonyms: histone H3K36 dimethylase activity; histone H3K36 mono/dimethylase activity; histone lysine N-dimethyltransferase activity (H3-K36 specific)
Parent terms: is a histone H3K36 methyltransferase activity
Aspect: molecular function
Evidence codes: EXP inferred from experiment; IBA biological aspect of ancestor; IDA direct assay; IEA electronic annotation; IMP mutant phenotype; ISO sequence orthology; ISS sequence or structural similarity

Genes annotated directly (4):
- Nsd1 (nuclear receptor-binding SET-domain protein 1): enables, IDA PMID:12805229; IMP PMID:31485078; IEA
- Nsd2 (nuclear receptor binding SET domain protein 2): enables, EXP PMID:19483677; EXP PMID:31636135; EXP PMID:32862441; IEA; 1 more
- Setmar (SET domain without mariner transposase fusion): enables, IEA; ISS; ISO
- Smyd3 (SET and MYND domain containing 3): enables, IDA PMID:16805913; IBA
